Metharbital
Homo sapiens, Harmonizome dataset DrugBank Drug Targets

Link: http://www.drugbank.ca/drugs/DB00463
Set type: drug
Association: protein-drug associations by manual literature curation
Measurement: association by literature curation

Genes (20):
GRIA2 GABRA4 GABRQ GABRB2 GABRA6 GABRG1 CHRNA7 GABRA1 GABRD GABRA3 GABRA2 GABRG3 GABRB1 GRIK2 GABRA5 GABRG2 GABRP CHRNA4 GABRE GABRB3
